Organism: Gallus gallus
Source: Gene Ontology annotations
Aspect: molecular function
Evidence codes: IBA biological aspect of ancestor; IEA electronic annotation; ISS sequence or structural similarity

Genes annotated directly (3):
- ATP2A3 (ATPase sarcoplasmic/endoplasmic reticulum Ca2+ transporting 3): enables, IEA; ISS; IBA
- ATP2B1 (ATPase plasma membrane Ca2+ transporting 1): enables, IEA; ISS; IBA
- ATP2A1 (ATPase, Ca++ transporting, cardiac muscle, fast twitch 1): enables, IEA; ISS; IBA

Genes annotated directly: enables, IEA; IBA (5):
- ATP2B2 (ATPase plasma membrane Ca2+ transporting 2)
- ATP2C2 (ATPase secretory pathway Ca2+ transporting 2)
- ATP2A2 (ATPase sarcoplasmic/endoplasmic reticulum Ca2+ transporting 2)
- ATP2C1 (ATPase secretory pathway Ca2+ transporting 1)
- ATP2B4 (ATPase plasma membrane Ca2+ transporting 4)

GO term: P-type calcium transporter activity
Enables the transfer of a solute or solutes from one side of a membrane to the other according to the reaction: ATP + H2O + Ca2+(in) = ADP + phosphate + Ca2+(out).
Identifier: GO:0005388
Synonyms: ATP-dependent calcium transmembrane transporter activity; calcium transmembrane transporter activity, phosphorylative mechanism; calcium transporting ATPase activity; calcium-transporting ATPase activity
Parent terms: is a calcium ion transmembrane transporter activity; is a P-type ion transporter activity; is a ATPase-coupled monoatomic cation transmembrane transporter activity
Child terms with annotated genes: P-type calcium transporter activity involved in regulation of cardiac muscle cell membrane potential (1)
